Gene list: socioeconomic factors
Species: Homo sapiens
Database: Harmonizome dataset GAD Gene-Disease Associations
Description: disease cluster belonging to disease group other (Genetic Association Database)
Set type: disease
Association: gene-disease associations curated from genetic association studies
Measurement: genetic association by data aggregation from genome-wide association and other genetic association studies

Genes (32):
- ABCC3 (ATP binding cassette subfamily C member 3)
- ABLIM3 (actin binding LIM protein family member 3)
- CCNJL (cyclin J like)
- CFAP299 (cilia and flagella associated protein 299)
- CLCA2 (chloride channel accessory 2)
- CLSTN2 (calsyntenin 2)
- COL18A1 (collagen type XVIII alpha 1 chain)
- CTHRC1 (collagen triple helix repeat containing 1)
- EGFLAM (EGF like, fibronectin type III and laminin G domains)
- ETV6 (ETS variant transcription factor 6)
- EVC2 (EvC ciliary complex subunit 2)
- FAM114A1 (family with sequence similarity 114 member A1)
- FHAD1 (forkhead associated phosphopeptide binding domain 1)
- GDF10 (growth differentiation factor 10)
- GFRA1 (GDNF family receptor alpha 1)
- GLI3 (GLI family zinc finger 3)
- ITGBL1 (integrin subunit beta like 1)
- LINC02145 (long independently transcribed non-coding RNA 2145)
- OCA2 (OCA2 melanosomal transmembrane protein)
- PLD5 (phospholipase D family member 5)
- POU6F2 (POU class 6 homeobox 2)
- PRKN (parkin RBR E3 ubiquitin protein ligase)
- PTPRT (protein tyrosine phosphatase receptor type T)
- RAP1GAP (RAP1 GTPase activating protein)
- RBFOX1 (RNA binding fox-1 homolog 1)
- RGS6 (regulator of G protein signaling 6)
- RORA (RAR related orphan receptor A)
- SGCZ (sarcoglycan zeta)
- SLC9A9 (solute carrier family 9 member A9)
- SOS2 (SOS Ras/Rho guanine nucleotide exchange factor 2)
- ZFPM2 (zinc finger protein, FOG family member 2)
- ZNF329 (zinc finger protein 329)
